microRNA set: oxidoreductase activity, acting on single donors with incorporation of molecular oxygen (GO:0016701)
Species: Homo sapiens
Database: miEAA, GO Annotations indirect mature

microRNAs (38):
- hsa-miR-6889-3p
- hsa-miR-6769b-5p
- hsa-miR-4716-5p
- hsa-miR-6849-3p
- hsa-miR-541-3p
- hsa-miR-197-3p
- hsa-miR-362-3p
- hsa-miR-4537
- hsa-miR-588
- hsa-miR-329-3p
- hsa-miR-483-5p
- hsa-miR-4648
- hsa-miR-1303
- hsa-miR-596
- hsa-miR-4435
- hsa-miR-3622b-3p
- hsa-miR-3187-3p
- hsa-miR-548s
- hsa-miR-4781-3p
- hsa-miR-1228-3p
- hsa-miR-6131
- hsa-miR-4298
- hsa-miR-411-5p
- hsa-miR-4635
- hsa-miR-3622a-3p
- hsa-miR-4701-5p
- hsa-miR-654-5p
- hsa-miR-4766-5p
- hsa-miR-1302
- hsa-miR-92a-2-5p
- hsa-miR-193b-5p
- hsa-miR-8485
- hsa-miR-20a-3p
- hsa-miR-3663-5p
- hsa-miR-6769a-5p
- hsa-miR-6832-5p
- hsa-miR-4732-3p
- hsa-miR-4755-3p
